SOX5 (SRY-box transcription factor 5)
Homo sapiens, ChEA3, Enrichr query co-occurrence library

Content: the 300 genes that most often appear with the factor in gene lists submitted for enrichment analysis

Co-occurring genes (297):
NFIA, NFIB, SOX6, RORA, DLEC1, PTPRD, TCF7L2, CADM1, MEF2C, ZEB2, HHAT, TENM4, PBX1, ZBTB20, ROBO2, ANK3, NTRK2, ROBO1, PXDN, NAV2, SEMA6D, PLPP3, TRPS1, EFNA5, LRIG1,
PCDH7, FOXP1, RBMS3, AFF3, NBEA, PLCB1, SOX9, ZFHX3, NRXN1, ETV1, NCOA3, NCKAP5, AUTS2, FGFR1, PDE4D, PTP4A3, SORBS2, GPC6, SEMA3A, PCDH9, RUNX1T1, BACH2, EGR1, ANK2, IGFBP5,
LSAMP, PIK3R1, SEMA5A, DDR2, FOXP2, CADPS2, EBF1, GAS7, NCALD, KCNMA1, PLXNA2, CELF2, MAP1B, DMD, SEMA6A, ADGRL3, MEIS2, SETBP1, SLIT1, LEF1, PRKG1, DCLK1, NELL2, MPP2, SOX2,
MECOM, LPAR1, TEAD1, IGF1R, MAF, HDAC9, NRP1, CDH2, TGFBR3, RUNX1, ERBB4, ZFPM2, CREB5, SLIT2, ELMO1, NR4A2, NLGN1, SYNE1, KIAA1217, FGFR2, EPHA4, NRXN3, CNKSR3, NR2F2, EDNRB,
DPYSL2, CACNA2D1, PLXNA4, VCAN, BCL11A, METAP2, ATRNL1, CHD6, CACNA1A, BHLHE40, NRCAM, LTBP1, TIMP3, NPAS3, ESRRG, NRG1, EFNB2, KALRN, CDK14, NEGR1, LIMCH1, ARHGAP24, ID4, CACNA1C, NCAM1,
THRB, PLPPR3, FAT4, MMP16, EPHA7, FOS, SLC8A1, FN1, PDE4B, CCND2, EPHA3, ADGRL2, PTN, PCDHB16, ALCAM, DUSP6, ZBTB16, NEDD4L, ETS1, NFIX, ARID5B, SERPINB8, RELN, TENM2, ABCA1,
ANKS1B, ABLIM1, GLI3, PSD3, NR2F1, LGALS12, CTNND2, LPP, KLF12, MEIS1, BCL2, PPARGC1A, FZD9, SMAD3, DST, EPAS1, FBN1, SDK1, SLC4A4, EGFR, RORB, AURKB, SLC7A11, TGFB2, SATB1,
SORBS1, NFATC2, FOXO1, KLF4, ANK1, SOX11, FRMD4A, TOX, UTRN, DAB1, TNS1, CDH13, CDH11, DOCK4, FAT3, ZEB1, PROX1, FLRT2, TNS3, ATXN1, PTPRM, PRKCA, DDX11, EDIL3, DOCK10,
NTM, ITGB8, ITPR2, XYLT1, MAFB, UNC5C, LRP1B, GRIK5, SULF1, CDH19, MET, TLE4, DACH1, PDZRN3, SFRP1, TXNIP, IRS2, CDK6, SYT1, PLAGL1, JUN, DLGAP1, LIFR, CNTNAP2, DPYSL3,
ZNF462, TENM3, COL5A1, PLCB4, PKNOX2, CRIM1, ZFHX4, PLXNC1, MITF, ZMIZ1, CXCL10, AKAP6, ENC1, BNC2, SERPINE2, OPCML, DCC, MAGI2, TRIB2, PTCH1, MCC, TSHZ2, RBFOX1, NR3C1, TINAGL1,
CAMTA1, ENPP2, BCL11B, PDGFRA, PTPRG, VEGFA, TTC28, ITPR1, EYA1, CELSR1, PARD3B, TNC, ARNT2, MAST4, ANGPT1, PRKCE, VIM, PALLD, RARB, CDH6, TIAM1, GNG2, SULF2, CSMD1, PTPRK,
DTNA, WNT5A, IQGAP2, KIT, MLF2, ESR1, COBL, TNIK, PCLO, SGK1, PHACTR1, PDZD2, PDPK1, PRDM1, NAV3, NR3C2, GRB10, IGFBP3, INHBA, TRIM2, SRGAP1, FMN1
